Disease: Loeys-Dietz syndrome 5
Species: Mus musculus
Database: Alliance of Genome Resources disease annotations
Description: A Loeys-Dietz syndrome that has material basis in heterozygous mutation in the TGFB3 gene on chromosome 14q24.
Identifier: DOID:0070236
Synonyms: LDS5; Reinhoff syndrome; Rienhoff syndrome; RNHF
Parent terms: is a Loeys-Dietz syndrome
Evidence codes: IEA electronic annotation

Associated genes (1):
- Tgfb3 (transforming growth factor, beta 3): implicated via orthology, IEA based on TGFB3 (Hsa)
